# respiratory gaseous exchange by respiratory system

Organism: Sus scrofa
Source: Gene Ontology annotations
Aspect: biological process
Evidence codes: IEA electronic annotation

The process of gaseous exchange between an organism and its environment. In plants, microorganisms, and many small animals, air or water makes direct contact with the organism's cells or tissue fluids, and the processes of diffusion supply the organism with dioxygen (O2) and remove carbon dioxide (CO2). In larger animals the efficiency of gaseous exchange is improved by specialized respiratory organs, such as lungs and gills, which are ventilated by breathing mechanisms.

Genes annotated directly (1):
- SFTPC (surfactant protein C): involved in, IEA

Further genes annotated to more specific terms (5):
- ECEL1 (endothelin converting enzyme like 1)
- GAA (alpha glucosidase)
- ODAD4 (outer dynein arm docking complex subunit 4)
- RAB3A (RAB3A, member RAS oncogene family)
- YWHAZ (tyrosine 3-monooxygenase/tryptophan 5-monooxygenase activation protein zeta)

Identifier: GO:0007585
Parent terms: is a multicellular organismal process
Child terms with annotated genes: respiratory system process (5)
